# integral component of membrane

Organism: Homo sapiens
Source: miEAA, miRPathDB GO Cellular component mature

microRNAs (6):
hsa-miR-125b-1-3p, hsa-miR-335-5p, hsa-miR-574-5p, hsa-miR-6850-3p, hsa-miR-6867-5p, hsa-miR-7110-3p
